Guide to Pharmacology Chemical Ligands of Receptors
Organism: Homo sapiens
Source: Harmonizome
Chemical ligand-receptor interactions curated by experts

(+)-sulpiride: DRD2, DRD3, DRD4
MRS2500: P2RY1
azilsartan: AGTR1
WIN 64338: BDKRB2
BIM 28163: GHSR
basiliximab: IL2RA
aprepitant: TACR1
MRS2905: P2RY14
fenoldopam: DRD1, DRD4
  A benzazepine that has formula C16H16ClNO3. (Chemical Entities of Biological Interest Ontology, CHEBI_5002)
BIM 23023: SSTR2, SSTR3, SSTR5
L-alanine: GPRC6A
  The L-enantiomer of alanine. (Chemical Entities of Biological Interest Ontology, CHEBI_16977)
T0070907: PPARG
ONO-AE5-599: PTGER3
liraglutide: GLP1R
B-R13/17K H2 relaxin: RXFP1
desoximetasone: NR3C1
  Dexamethasone in which the hydroxy group at the 17alpha position is substituted by hydrogen. A synthetic corticosteroid with glucocorticoid activity, it is used as an anti-inflammatory and anti-pruritic in the treatment of various skin disorders, including skin allergies and psoriasis. (Chemical Entities of Biological Interest Ontology, CHEBI_691037)
7β 25-dihydroxycholesterol: GPR183
S-14506: HTR1A
PF-06463922: ALK, ROS1
5-oxo-ETE: OXER1
  An oxoicosatetraenoic acid having a 5-oxo group; and (6E)-, (8Z), (11Z)- and (14Z)-double bonds. (Chemical Entities of Biological Interest Ontology, CHEBI_52449)
MRK-1: CCR5
tiagabine: SLC6A1
TAK-220: CCR5
epinastine: HRH1
  A benzazepine that is 6,11-dihydro-5H-dibenzo[b,e]azepine in which the azepine ring is fused to the e side of 4,5-dihydro-1H-imidazol-2-amine. (Chemical Entities of Biological Interest Ontology, CHEBI_51032)
dexloxiglumide: CCKAR
compound 15a [PMID:16242323]: ACAT1
aliskiren: REN
zolpidem: GABRA1
  An imidazo[1,2-a]pyridine compound having a 4-tolyl group at the 2-position, an N,N-dimethylcarbamoylmethyl group at the 3-position and a methyl substituent at the 6-position. (Chemical Entities of Biological Interest Ontology, CHEBI_10125)
GLP-1-(9-36): GLP1R
N-chloromethyl-brucine: CHRM1, CHRM2, CHRM3, CHRM4, CHRM5
